Factor: HIF3A (hypoxia inducible factor 3 subunit alpha) (part 3 of 4)
Species: Homo sapiens
Database: GTRD 20.06
Method: at least one ChIP-seq meta-cluster of the factor in the promoter, -1000 to +100 bp from the transcription start site

Bound genes, continued:
ARHGEF19, IDE, ENOSF1, LARP1B, ENSG00000275981, ATXN1, WDR35-DT, DIDO1, EIF4ENIF1, NRXN1-DT, TRNT1, WSCD1, CD58, AC025580.3, ZNF578, CENPT, AC034102.6, CPNE1, MIR5695, RCCD1, STAG3L5P, ANKS3, GBA2, DENND6A-DT, MTF1,
ENSG00000243024, MRPL35, TOP2B, POLE2, LINC01962, TMEM106B, AC099329.1, GEMIN6, GOT2, MAG, AC104461.1, ABL2, ZNF319, NOL4L, ENSG00000282836, MCM2, RAD51C, ZNF594-DT, GCC2-AS1, EARS2, GOSR1, DCBLD2, RIOX2, ACP1, TRIM16,
RAB36, ATF6-DT, RN7SL766P, GSTA4, GPCPD1, CMTM3, MBD1, NFIB, VWA8, PPM1N, AC023389.1, MUC1, JDP2, PSME3, RBM15, TRIP6, AC027644.3, FBXW8, STX1A, CLIP2, VCPIP1, PIGL, AC064807.3, ERCC6L2, CLCN4,
ZNF709, KCNJ13, STAM-DT, RFC2, CFAP69, HSPBP1, KCTD13, ENSG00000224407, RBMX, CCP110, NKAIN1, AC233280.1, SAMTOR, GFOD2, PRH1-PRR4, LCLAT1, MCM6, SNUPN, LDOC1, ANKRD52, ENSG00000232098, LOC124902769, HSDL1, AC068724.1, GRAMD2B,
ENSG00000255104, ARHGDIA, HAT1, RNU6ATAC7P, BICDL2, PFN2, ENSG00000280032, RAP2C, ZNF438, CBFA2T3, FSD1, ENSG00000232104, AL606537.1, APLP2, SERPINA1, CSRNP1, CORO7, DENND2C, ZNF284, RIOK3, TNFRSF21, HNRNPK, ENSG00000247324, CFAP410, SGMS2,
STK11, RNF4, BANP, PLEKHB1, NBPF11, AP000944.1, CNBP, USF3, ENSG00000282381, CLMP, ZPR1, TMEM18-DT, PSMD1, AK2, AP000781.1, RWDD3-DT, GUSB, CSNK2B, COPS7B, RNF168, MRPS23, RNU6-993P, CALR3, PALM2, AKAP5,
RNF113A, AP000282.1, MCM10, FGFR2, ENSG00000257718, ENSG00000258677, METTL25, IL6ST, SBDS, TEC, AC064805.1, EFNA5, DUOXA2, DRG2, CTXN1, PNMT, SH3BP4, SYAP1, SAMD8, TTLL7, ENSG00000223509, R3HCC1L, HDHD5-AS1, GOLGA8A, GRAMD1C,
C12orf76, LINC02210, TIRAP-AS1, ENSG00000278822, MPHOSPH9, MIR210HG, ATP5F1A, GPT, PRPF3, FAM241A, RASD2, TMED3, SON, MIR5188, WNT2B, SAXO2, MRPS6, FAM13C, ZMAT2, ENSG00000225521, LHFPL6, PARVB, ZNF3, TIMCC, GGNBP2,
LPXN, PRKAB1, ENSG00000247199, DHX58, CGB7, PHB1, CLUH, ENSG00000271857, JAKMIP2-AS1, ASXL2, ENSG00000234336, ENSG00000248101, ADPRH, AEN, NEBL, DISC1, SLC30A6-DT, FCF1, PIBF1, TNFSF13, ZFAND1, NET1, C1QL4, ENSG00000158169, MED25,
RPAP3, SNHG12, ATP5MJ, PRCP, MPHOSPH10, ABHD17C, ILDR1, KATNB1, GRM7-AS3, AIF1L, HIP1R, VPS16, ENSG00000283619, UBTF, DKFZP434A062, AC118754.2, WDR70, APBB2, FOXO3, ENSG00000231467, AC093503.1, TEX30, ANKRD31, RAB11FIP5, SRA1,
DEPDC1, UNC119, PALM2AKAP2, ATG16L2, THAP7, PAXBP1, ZNF57, PHF1, ZNF287, RDM1P5, GULP1, CHST11, LSM10, ENSG00000248118, XYLT2, AL391421.1, GPR137C, RNU6-928P, RXRA, PLCB4, AKAP10, MRPS34, ENSG00000258038, LLGL2, ZNF813,
DUSP15, AP1B1, FLJ30679, ZFPM2, GNAO1-DT, WWP2, CFAP298, PPA2, ENSG00000169253, FRMD6-AS1, DHX8, ZMYM3, CIZ1, CASZ1, MAP3K6, NANS, BUB3, RBSN, LTBP1, MEX3A, AP1S3, CCDC180, GOLT1A, SUV39H1, ENSG00000274547,
MTRF1, ENSG00000256407, GOLGA6L2, BMP7, ACOX3, ACTG1P25, ADRA1B, SLK, AKAP1, C1orf56, AARD, ZNF473, DYNLRB2, BOD1, HSCB, DTD1, BAG4, AFF4, CAPN14, HNRNPA2B1, ENSG00000254760, SWT1, DHX37, PDGFC, LTO1,
ZSCAN18, TTLL1, ELMOD3, SDCBP2-AS1, SLC45A4, CCND1, CYP1B1, TBC1D8-AS1, TRMT6, SOX2, GATM, ADAMTS7P4, CTNNA1, TRMT10A, DUSP28, ABCA4, NFKBID, SEPTIN3, SETDB1, ZNF782, PLGRKT, ERBB2, UCKL1, ENSG00000237438, ADSL,
FGF11, WRAP53, RNF32-DT, MRPL9, ZSCAN9, C21orf58, SLC6A12-AS1, CDK1, RMDN1, ANAPC1, PRPF31, CHRNG, CEP44, ENSG00000259167, DHRS11, ARHGEF26, TGM2, ARFGAP1, HSD52, WSB1, ENSG00000169093, TNIP1, PLEKHA7, ENSG00000258740, ESRP1,
SNORD19, TNS1, PUS1, AC090398.1, ROPN1L, RNF8, S1PR5, POLR2G, IMMT, AC138466.1, CDKN1C, ENSG00000255439, PCDHB3, CCT8, ENSG00000280225, GTF2H4, FAM177B, AC008572.1, FAM151B, BABAM2, C11orf71, MRPS10, POLR2F-AS1, GFER, CCDC22,
RNF19A, DDX39B-AS1, C2orf68, ZBED11, EVA1C, UPP1, RUFY1, PGM1, MOCS2, ENSG00000185168, DLEU2, CFAP144, KIAA1191, LINC00466, MEF2D, OXA1L-DT, PKD1P6, BIVM, ENSG00000276805, ZNF318, CORO6, NIPSNAP1, YIPF6, DBR1, AC133552.5,
TPK1, LINC01082, SORBS2, ANXA9, MAP4K2, SYCP1, LINC01587, SRP68, ATAD3B, MFSD1, BACC1, PRMT3, HPCAL4, C1orf21, TACC3, LOC102723335, NDUFS7, LINS1, ENSG00000283234, NME4, TRERF1, SIX2, ENSG00000170919, ANKFN1, APTX,
MUS81, RFTN1, TTLL13, LARGE1, MIR4525, ACYP1, PADI2, C3orf18, RPL37A, GLCCI1, RTN3, NCDN, SPEG, LOC124901355, HAS3, DLX1, LINC00221, FGF7, KGD4, C16orf95, MIR4787, PTPRN, IGF1R, DAPP1, ENSG00000188002,
UTP15, CPEB3, RAB22A, LRRK1, IL17RD, GPHRA, AL590133.1, ENSG00000270761, STOML2, VCF2, SNHG29, PCED1B-AS1, BNIP3, RICTOR, STK11IP, DRAM2, RTL8A, TRIM24, MYO5A, DOP1A, HM13, ENSG00000253266, EPN3, MIR194-2HG, ENSG00000257767,
EPIC1, ENSG00000259580, ENSG00000248278, OSBPL7, PNPLA3, ENSG00000268400, RUSF1, DOCK7-DT, CCDC138, SLC1A3, ACHE, GPR199P, RPL13AP22, HMGB1, ENSG00000237154, ZNF839, VWA5B2, ZFAND2A, FANCE, SKIC2, TMEM271, CACNA1A, DPY19L3, NAB1, MRC2,
PFDN5, SLC35A5, RPS17, LINC02987, NCEH1, DGCR8, AC099508.1, RNF224, SNORA26, AC015871.4, LOC645967, ENSG00000228801, GLI1, CLDND1, ENSG00000205622, AC100793.2, SLC9D1, AC092720.1, MED29, SBNO1, RNU5F-1, TBC1D13, MISFA, ENSG00000229386, HSPB6,
ARHGAP32, AP002893.1, RPS23, RASGEF1B, TAF6, NUDT3, OLMALINC, UBE2Q1, RPL37A-DT, PEX3, HDHD5, P4HA2, DNAJC3-DT, ENSG00000264093, GRAMD1A, LOC124902280, SHISA5, MACROD1, NEGR1, AP5S1, CYP2AB1P, ENSG00000269749, SORCS2, ZNF461, CSAG1,
SLX4IP, RPS6KA1, IGSF3, ENSG00000203804, KRAS, RSPH1-DT, ENSG00000261575, DDX1, RBM12B, GRIN1, NR2F2, TXLNA, FRG1, NLRX1, SAMD4A, UCA1, ZBTB38, PPARA, MYO15A, SNTG1, CPNE8, SPICE1, ATP5MC2, ENTPD1-AS1, ZNF146,
WDR77, SDSL, DPP7, AL132712.1, SH3BP1, IDH1, PKP2, ENSG00000267299, LOC101928965, SAP18, ARHGEF18, LINC01126, NSUN4, AC004895.1, HSPA9, ENSG00000232024, AC103808.3, TSC22D3, CT75, CBX6, ENSG00000228933, CR2, AC018761.2, ENSG00000270604, MIR6781,
PIF1, KIAA0825, EBLN3P, STRN4, LARP7, PRPF40B, TSEN2, PRPF18, AJUBA, GABRA2, MRO, ARPC1A, SPECC1, BRPF3, CBLL1, ZNF506, LIFR, LAMB1, E2F3, CDK16, CAMLG, ENSG00000216378, CCDC125, CPED1, SLC44A2,
IGFBP3, ZNF628, AKR7A2, AL161640.1, ZNF296, BMERB1, NOTCH2, SNHG26, HUS1, PC, ERCC6L2-AS1, NRXN1, BCL2L1, KCNQ4, ECE2, KLF2-DT, WDFY3, ERGIC1, SCARNA16, SPDL1, ENSG00000186493, NMU, MIF4GD-DT, ENSG00000262879, KLHDC8B,
POM121, FLII, NDUFA10, ENSG00000227702, KLHDC4, KIF3A, XK, PRMT7, BMF, GFPT1, TMEM70, BCL11B, HLA-DPB1, AC092667.1, ENSG00000246877, SLC6A12, PEX16, INPP5K, EDAR, LINC03052, SERPINH1, CENPH, KCNN4, ISM2, RNF31,
RASGRP2, SPRY1, ENSG00000244627, BCAT2, PHF20L1, FOXO4, ENSG00000283467, PCDH1, JTB, TM4SF4, USH1G, AC026401.2, PPCDC, DENND4C, BICRAL, BBS1, AL161785.2, AC015813.1, CCDC97, CTXN2, KCNC1, HLA-B, MRNIP-DT, RAB29, BEX3,
UTP3, MLPH, COPZ2, EDDM3A, LINC02112, TCF7L2, ID2, TOMM34, ENSG00000242337, ITFG2, TATDN1, MAN1A2, PTHLH, PITPNA-AS1, CYSTM1, ANKRD55-AS1, AC008703.1, ATP2C2, PSMD14-DT, TUBGCP6, AL360182.2, ENSG00000268750, MIR3663, TMEM147, ATP6V0E2,
ENSG00000259059, PSMB6, MRPS18C, NENFP3, TRIM2, SRCAP-AS1, ENSG00000267750, SLC35E3, CREB3L1, MAEL, EGFR, ENSG00000276067, AL590787.1, ACTMAP, LINC01852, LURAP1L-AS1, SCN4B, ATXN7, CDH23, SLC43A2, AL161782.1, SUV39H2, DTX3, HYI-AS1, ADIPOR1,
TNPO2, KIN, CAPN1, RPS29, PMF1-BGLAP, CTIF, SLC35G1, ENSG00000250622, RPUSD4, FANK1, ENSG00000240429, TGDS, PIAS4, AC022467.1, ENSG00000233792, GNAZ, LOC101927609, MIR4470, UPK2, LINC02945, MECR, ANXA6, OBSL1, ENSG00000251583, ENSG00000267110,
ADAM32, FRMD4B, LINC01843, CEBPZ, ARFGEF1-DT, POLN, CHKA, DNAJC8, COX6A1, AC114956.1, ABCE1, CLUHP3, ZNG1A, DOCK1, CHST8, RRM1, TRAPPC6B, AFMID, CFAP54, DNM2, ARF3, AL009181.1, ING3, GSTA5, MGAT5B,
LOC122526780, SCFD2, GSS, HDLBP, LRRC43, LCN12, CRB2, SLC25A24, REG4, RAD51B, POLR1B, AP001160.2, ENSG00000267191, KCND2, GASK1A, ECT2, RNF182, ENSG00000275163, RTF2, ENSG00000283000, RNU6-886P, FBXO15, SNCG, TPI1, AC073842.2,
RAB11A, RGL1, TMEM50B, RNU1-103P, ENSG00000273249, AC011455.1, AC005625.1, SCAMP3, DNAJC1, UBXN2B, ENSG00000254320, ENSG00000260729, MTHFD1L, NPTX2, MRPL51, NEK8, AC093523.1, LOC124903031, LILRB1, GAN, AC016700.3, ATP5PO, ZNF302, MORN2, DUX4L18,
MPV17L, SERINC1, COL17A1, NTRK2, SLC39A1, CD8A, VTA1, PER3, PMM1, RBMS2, RPL29, PGM3, MALL, ADHFE1, STRN, TONSL, PSMA3, RPPH1, VPS52, AC091271.1, MINDY2-DT, ZNF774, SCAI, ENSG00000229694, LOC107985535,
ASH1L, SBK1, RNU6-925P, UBR1, CCDC85C, RHOT2, BCL2L12, OSBPL1A, MRPL50, TARDBP, S100A9, TMEM59, AATBC, MTMR11, ENSG00000181222, CDK7, LRPPRC, SEMA4B, WIPI1, AC137630.3, PKIB, ANKRD40CL, FAM86C1P, NACA, CCDC142,
MTO1, H1-10, SLC47A2, TEX264, ZNF778-DT, CASC9, OXTR, MAGOH, SNX24, PRAME, CRTAM, ZNF746, ENSG00000259215, PRDM8, ENSG00000259088, ENSG00000280060, TDG, SCYL3, PSEN1, CDC42BPA, CHRNA5, CD72, TOM1, GRM8-AS1, SPTBN4,
GRM4, ADCY6, ENSG00000267422, IFNGR2, PDS5B, GALNT18-AS1, DSCR4, TRIP11, RPS27A, DGAT1, TBK1, ZNF793, GPX8, MAN1C1, MRPS35, KAZALD1, ARG2, PPP1R14B, DPH6-DT, HELZ, RPS15P8, ENSG00000271949, CCDC33, STAU2, FAR2-AS1,
MIR3621, CCNY, ENSG00000271918, AC024651.2, TRMT61B, ZNF892, AOPEP, POMT2, MYOF, CACNA1H, ENSG00000246982, AP001046.1, AC254633.1, TWNK, AC073389.1, MITF, CCDC14, CASC11, MIDEAS, NTN4, CAB39L, ZNF382, CCSAP, SPOCK3, TUBE1,
AC245014.3, FAAH2, ZNHIT2, EIF2B4, MRPS31P5, MIR193B, ZNF599, PRICKLE2-AS3, ENSG00000254271, NAA80, RAB14, LCDR, LMO3, CDK5RAP1, SBNO2, NTAN1, ETS2, RNF152, RSPO2, MRM2, PKN2, UNC5B, SDR42E1, AC074050.2, C12orf43,
CFAP251, SMYD3, AC112907.1, DIS3, AL359551.1, NAT14, NDUFC2-KCTD14, ASNS, CDC42SE2, ZCCHC8, SCRIB, MYL6B-AS1, MOK, SLC35F6, TMEM38A, EWSAT1, SEC23IP, AC118553.1, CNKSR1, ZNF568, RMND5A, COA1, B3GALT5-AS1, LINC02268, MRPL55,
SYP, DMWD, NQO2, CST6, LIPA, FOSL2-AS1, IDS, BSN, ENSG00000226644, NCBP2L, ADGRE5, SUGCT, OVOL2, DYRK1B, ARFRP1, MPZL2, NOS1AP, FAM174A-DT, NECTIN3, TRNP1, AP000936.1, SLC6A8, THRB, RAC3, PRAME-AS,
NAMPT, RDH5, SERPINE1, MCOLN3, ZSCAN16-AS1, TRIM44, DLST, SNRPF-DT, PPP2R2C, SF3B6, LEF1-AS1, ARPC5, CD248, ENSG00000251161, FURIN, SYNE2, ENSG00000278952, MATCAP2, AF213884.3, ERAL1, HASPIN, ENSG00000267598, RAB18, MGP, RNF121,
LHX6, MGAT5, ENSG00000271741, ENSG00000283577, SNAPC5, ENSG00000264914, TBC1D30, ITPR1, TENT4B, ACACB, MYCBP2-AS1, WRAP73, INO80, KIF20B, CCDC171, PLCH1, SNRPD1, TPTEP1, COBLL1, DYNC1I1, MIR5089, DCAF13, ENSG00000272617, ENSG00000176700, ZNF316,
MOSPD2, ENSG00000259827, MC3R, GEMIN5, PSRC1, PLA2G4D, RAB25, ENSG00000264488, ZBTB24, CARD10, MIR4634, ZDHHC21, ENSG00000272931, KIAA2013, FNBP4, GBA1LP, SUCLG1, PLA2G6, QDPR, KLHDC8A, BRD1, PKD2, KCNH3, ADRM1, C9orf78,
ENSG00000276784, ENSG00000258704, AC007663.3, CADPS2, ENSG00000228782, CALHM6, RAPGEFL1, ANKRD24, GNPAT, SUMO1, BAIAP2, APOBEC3G, CDK12, KRTAP4-2, ARL8A, CASP4, SV2C, LOC100506235, CNOT1, CDR2L, TSLIG1, STAB1, HSPB9, UFM1, LRRC1,
ASCL2, NFE2L2, ENSG00000254692, ENSG00000254481, FTCDNL1, LINC01569, ENSG00000237301, ARRDC2, ENSG00000230098, OVGP1, ZNF274, ENSG00000271938, TRANK1, NIPSNAP2, AC128709.1, DNAAF3, ZDHHC6, CA5B, ENSG00000246323, AL691403.2, DSCAML1, RNF207, NR2F6, CPEB2-DT, COLGALT1,
TMEM42, ENSG00000260678, FOXD1, TKT, SYDE2, KCTD18, NR3C2, RPUSD2, ENSG00000262099, MRPS22, SLC7A5P1, AL121672.1, WDR83OS, FBXO17, CDC42EP4, ZNF273, SLC22A23, OPA3, TMX1, CDADC1, ATP6V1B2, MFAP1, HDGF, MYBL1, ENSG00000277524,
TXNDC9, DST, DENND11, SEC22C, DUSP18, DCUN1D1, CREB3L4, ARID5B, PWP1, SGSM1, ALOX12B, NKX3-2, ILKAP, AC098850.2, H3C1, LOC124904411, PCDHGA10, TAMM41, HSD11B2, NBPF3, SVIP, LACTB2, OTUD4, ALOXE3, RASSF10,
PSMC1, LINC02029, ME3, ERCC8, DIAPH3, SIN3B, SLC39A13, CDK4, EYA3, AC104985.1, ZNF549, DCTN5, AL662884.1, ASTL, DICER1-AS1, ENSG00000250264, SEPTIN4, CHAC2, WIPF2, LRCH1, TMSB4X, HSPBAP1, NR2C2, MCTP1, ZRANB2-DT,
DDI2, ENSG00000204434, AC087235.2, IFT172, CCDC74A, THUMPD2, WDR59, SZRD1, LRRC40, RAB33B-AS1, DOCK7, NXPE2, LRIG1, ZDHHC7, AC100791.2, RANBP6, TEX26-AS2, DLGAP5, NOG, PROM2, COA3, MRNIP, SNAPC2, ENSG00000233643, RIPOR1,
HERC3, ZNF248, STARD3NL, ENSG00000242507, SLC12A6, ENSG00000228956, AC022916.1, CA2, Z82244.2, PSTPIP2, IPO4, DGAT2, ANKRD36B, ANAPC7, POLR1C, CLCC1, SLC1A1, MRM3, CALB2, ENSG00000231547, ENSG00000231362, RAD50, MYL6B, AC016252.1, ACTR1A,
MSLNL, GNA13, CSK, TXNRD2, TSTD3, NT5C3A, ZNF554, PPAN, AL449423.1, MARCHF6, LINC02015, CIAO2A, ALMS1, SEL1L, C17orf100, LOC105373223, SCAMP4, LINC02453, EHD1, ENSG00000225642, MDN1, AC017083.1, ZC3H7A, ZNF524, PBRM1,
PTPN21, ENSG00000146521, LINC01342, CFAP91, AL358472.4, AQP4-AS1, WARS2-AS1, MAFK, LOC105372705, ENSG00000269859, AC012485.1, PATJ, ZMIZ1-AS1, RGS20, LIN9, WDR81, ENSG00000270954, AC093732.2, HAPSTR1, ZNF512B, DAB1, SNRNP48, HSD17B7, CLCN2, PIGW,
CCAR1, UQCRC1, ENSG00000218672, ARID1A, NQO2-AS1, LINC00662, TRIM33, ZNF575, SERHL, POGZ, CAPN7, CTSC, MARVELD2, RBCK1, CLK4, AP001107.5, ESRRG, NDUFB10, ENSG00000228624, LINC02361, MRPL14, PFN1, TMC4, TRAPPC9, NIT1,
MIR635, PNRC2, HMGB3P31, AC005229.4, SUGT1P4-STRA6LP, BRD2, PAQR4, DPH7, MRPL1, CD34, CACNG8, AC018730.1, SLC26A11, SRGAP1, UBTD1, LINC01291, PRKCD, IVL, LOC105376805, SLC4A2, ENSG00000267173, ZNG1E, CXorf38, AL513314.1, SYNJ2BP-COX16,
GRSF1, CXXC1, USB1, C1D, RIT1, MMP15, ENSG00000279357, DDX10, ARHGAP23, THBS4, PRDM4, RAB3GAP1, AC018653.1, WDR31, BTBD10, TAPT1, TRIQK, RBBP8, AL353771.1, ZNF667, DYNC1LI1, ARID2, VAMP7, AC005332.4, FIBCD1,
ENSG00000180385, BCCIP, ZNF500, RPL15, CAD, ENSG00000269811, ENSG00000273812, BARD1, IQCN, CEP128, ZNF649, TMEM167B, ENSG00000249776, HECTD4, AC104564.3, RBBP4, CPLANE2, NKILA, VEGFC, ANKRD36C, TREH, NPHP3-AS1, NINJ2, YPEL5, ATG4A,
RAB32, WIZ, ENSG00000273004, SPG11, TBX3, PPM1G, AC012368.1, ZNF41, PLD6, NFKBIB, AGK-DT, C4orf46, SAMD12, ENSG00000232756, WSB2, ENSG00000215447, ENSG00000197182, PSMB7, ENSG00000253917, MRPL12, AC245014.1, SLC26A2, SNHG8, MIR4513, AUH,
USP54, TDRD10, TCEANC, PRMT1, C2orf76, LOC124900375, RFC4, DIPK2A, STING1, ENSG00000236527, HEMK2, MTG1, CACUL1, PBX2, RAP2A, TMEM223, LGI2, ENSG00000227141, RNF220, RPL7, DHRS7, UQCR10, ANAPC10, PCYT2, LOC112267969,
ENSG00000223813, EHD2, HACL1, AC108002.1, AGK, PPFIA4, Y_RNA, AC091564.2, MRRF, ENSG00000256861, RNU6-117P, GPC6, TMPRSS6, SMAD7, LRFN2, ENSG00000267952, ENSG00000282870, ENSG00000268804, ENSG00000250762, SELENBP1, CDH15, ENSG00000253512, NPTX1, SOCS3, OMA1,
LINC01970, TPGS2, RAB11FIP2, FAM86C2P, H4C1, SLC5A6, GRAMD4, ENSG00000231703, SIDT2, NSRP1, GRPEL2, NDUFC2, CCT6A, ENSG00000282840, ENSG00000264545, MKS1, TRAFD1, SYN2, MBNL2, PCCA, BMP4, CHFR, TSHZ3, FAS, ABTB3,
BATF2, DNAJC11, PSORS1C1, LOC105372988, ENSG00000228043, SSTR5-AS1, MATR3, OTX1, LOC102723305, FHL1P1, CACNA2D2, BSX, DCAF5, ENSG00000230084, LINC01446, TBC1D20, DACT3, SPAST, EPHA3, ENSG00000226944, ENSG00000273184, TRIB2, CCDC12, DOLK, HYAL3,
ZNF548, PRDX4, AKNAD1, AVEN, NT5DC3, HINT2, ZFP28-DT, FAM111B, ENSG00000229989, BRSK2, ENSG00000237268, LYSMD1, CPT1A, LDHD, LEMD2, RBM25, ANK1, UBAP2L, GOLT1B, LSG1, MRPL16, MTMR14, ZNF521, CFAP263, PGBD1,
TPD52L1, SULT6B1, DNAJA1, ENSG00000235010, UROS, ENSG00000278013, AIMP1, RNVU1-34, TRCR1, DNASE1L1, VSIG10, TNPO3, ITGB3BP, C1GALT1, C2orf15, TECR, SAMD11, SNORD2, VEGFA, POMK, RGS11, CLDN14, AC027682.4, FAM53A, ZNF737,
MTMR12, ENSG00000277112, LZTFL1, TDRD5, SFI1, PARVA, LINC01271, NUP93, ENKD1, CENPP, MIR4512, ENSG00000253966, ASPNAT, CRISPLD2, RNF11, AC027031.2, RABL6, AIFM1, CYP4F22, USP30, HTR3D, ITGA3, ABHD17A, AL355076.2, RAD17,
ZNF730, CPLX1, SPAG8, PPP3R1, TFEB, ARHGAP8, GTF3A, MET, MRPS15, MRPL30, LCORL, FASTK, XG, TMEM51-AS1, ABHD15, ID3, RBM48, LYN, MIF4GD, NAA15, ZNF397, AC114730.1, AL121790.2, LRR1, EIF4A2,
ESAM, PER2, KMT5C, NBEAL1, MAGEL2, UGCG, IER5, SPATA41, PDE4D-AS1, CEP55, PEX11B, TBCD, ZNF566-AS1, GTF2H3, SEMA3C, NEUROG3, RESF1, USP42, TTC39A, EPGN, TTC31, SLC18B1, Metazoa_SRP, TEAD2, MRPL28,
ENSG00000248275, CATSPERE, FGFR4, GUK1, SLC2A4, ZNF540, SLC30A7, BBS7-DT, LINC01844, OAZ1, GNAI1, ITGB5, AC120498.9, ABCA15P, MRPL46, ZBTB10, TMEM186, RMDN3, SLC25A46, MIR212, CCT6B, LGALS1, ENSG00000231584, KCNJ5, ENSG00000228420,
NUTM2B-AS1, KCNH4, VIP, FAM167A, UAP1, AL157904.1, CLDN16, ZNF563, CYP1B1-AS1, CIRBP, ENSG00000272865, ENSG00000267120, CDC37L1, ENSG00000228432, DAAM2, MKRN3, AHCYL2, SVOP, CPSF6, AXIN2, ENSG00000273961, HLCS-AS1, ENSG00000158747, PKMYT1, RN7SL473P,
KCTD14, ENSG00000280440, DPP8, CACNB3, PRKD2, CRAMP1, SERINC4, PROX1-AS1, C22orf46P, CTSO, LOC101929657, ERLIN2, CFAP46, TAGLN2, GPHRB, MYO1C, SNRNP200, LINC02777, PIGV, PRR15, BFAR, HILPDA, AXL, ENSG00000279429, HMCN1,
ARFGEF1, PCNP, RCE1, AC074286.1, LHFPL5, ZNF862, ALG2, SNORD13, ATAD2B, FUBP3, ADAM15, UROD, AC139530.1, MIA3, ENSG00000213904, HOXA-AS3, IL6R, GPATCH4, PCOLCE-AS1, ENSG00000261439, ZNF518B, ENSG00000276538, ENSG00000267767, DUSP12, RBPJ,
ETFDH, MTOR, CDK2AP1, IFT54, DHRS1, RANBP3, TRAPPC5, FAM171A2, AC084018.1, SLC8B1, REEP4, ENSG00000250522, ARHGAP36, TASOR2, LYNX1, AKR1E2, CNDP2, ENSG00000260101, TAX1BP1, LINC01679, LRRC37B, SETD6, PYROXD1, CBLB, PIN4,
POLR2J4, TMEM182, BFSP2, ENSG00000227543, PIK3R5-DT, SLC39A13-AS1, RCBTB1, LRATD1, EZH2, TMEM45A, TMEM91, NEDD1, ENSG00000273025, CDH1, ILF3, TAF2, ARHGEF2-AS2, ENSG00000258017, CDC42EP3, EGR2, CYP4B1, ZNF106, TAF5, UQCC1, GOLGA4-AS1,
ENSG00000264714, SNRNP35, CHD5, TPRG1, PITX3, LOC124901990, CNIH3, ADGRB3, STN1, UBE2T, CRYM, XPO1, TMEM209, RNA5SP60, ENSG00000271784, MFAP3, NDUFAF7, HNRNPF, DNAJA2-DT, TMEM121, DNAAF4, NRP1, ENSG00000227775, LRRC41, HIGD1A,
PDGFB, SNORD101, PARGP1, ENSG00000257808, SYTL1, RNVU1-15, SNORD45C, SNCB, KIAA0753, SELENOK, DNAJC6, ZNF410, IRF6, RN7SL519P, EME2, CLOCK, SEH1L, PRRT1B, SMG9, HEATR5A-DT, PYCR1, CACTIN-AS1, PRKAB2, CCDC83, LINC00471,
SCN5A, ATPSCKMT, EDARADD, ZNF562, ERP44, MIR4259, ZBTB26, PDE5A, TRA2A, BMPR2, CCDC162P, AL136982.7, ENSG00000279939, NKAPP1, HOMER1, KIF3B, BUD31, CCDC134, LINC03014, RNVU1-14, KLC2, SRSF1, AC083801.2, FANCI, MIR5696,
NFIA, AL132857.1, AGR2, APOOL, NAAA, KIAA0408, WWP1, FSAF1, TRIM65, CYP1A1, HOXA9, AC009229.2, MBD5, SLC37A3, ENSG00000267751, WASL-DT, SLC1A4, MIR4515, ATP8B1, ENGASE, LOC101929718, DNAJC13, ENSG00000270024, USP7, KLHL11,
ENSG00000279584, TBL2, ENSG00000228078, KIF16B, TACR1, ITFG2-AS1, SLC25A30, ATP6V0A2, AC015819.2, ANKRD53, CDYL2, PNPT1, SEZ6L, AHDC1, CTDSP2, CDK2AP2, LEMD3, NECAP2, ZFP1, INHA, ATF7IP, ARHGAP31-AS1, ANO10, BRAP, ITPKB,
EDC3, TMEM167A, DIRAS2, ADAMTSL5, NLGN4X, ENSG00000249650, GCH1, CLSTN3, ENSG00000236908, U73169.1, ENSG00000198106, ATG3, RETREG2, FGD5-AS1, PNPLA4, DHDDS, OGA, LINC00706, TRPM2, ENSG00000223621, RUVBL1, TACC1, CDK6-AS1, RECQL5, GATA6-AS1,
FBXO28, RAB26, PGM2L1, IP6K2, ENSG00000196933, YEATS4, TIMM8B, LOC101928994, GTF2E1, NOP2, ZNF280C, ENSG00000267986, CDC34, SAMD10, BTNL12P, SPPL3, AC104653.2, ENSG00000223935, HABP2, RNF212, MIR188, ENSG00000235910, DDX25, VAT1, IGFBP5,
RHOF, AC018690.1, PEPD, IFTAP, PRR4, WWC3, SAR1A, LAMA4, DAG1, LMOD1, TNRC6C, FOXN2, CAPN13, CYFIP2, PRIM2, TUBA4A, FAM25G, NRIP1, ZFTA, FLCN, LRP2BP, RARG, CSPG4P13, SNORA48, SOD2,
CIDECP1, ENSG00000259669, IL10RB, ARAP3, NWD1, ZSWIM1, LOC101928401, LUZP1, SLC1A5, CFAP298-TCP10L, LOC124901405, RRAGA, MROH6, CRACD, NUSAP1, GMDS-DT, SHMT2, AC006116.9, CCDC78, ATP7B, ENSG00000217801, TIPE1, TNFRSF10C, TEX2, LSM7,
CIRSR, CCDC61, PPIG, MCRIP1, NPRL2, SEC31A, MAFF, ENSG00000224680, GADD45A, ZFP30, TMEM9B, FAXC, PPP1R42, CDKL5, RMP24, MAP2K6, GUCD1, PIM3, MCTS2, CCDC93, RNA5SP275, CIMAP1B, ZMYND8, CASD1, DNAJA2,
MSH6, AC090826.2, EBF2, TMEM14A, ENSG00000272104, TFIP11-DT, CAPRIN1, TMEM131L, EIF4G1, PGPEP1, PRR18, NCCRP1, LIG4, CETN2, USP24, AC009118.2, ENSG00000214999, SAFB, CPEB2, RPS27P16, ENSG00000279650, BRME1, KCTD21-AS1, UBE2L5, COPS7A,
RBM5, ZNF217, DNAAF4-CCPG1, RAE1, IQCB1, RCL1, ENSG00000279965, TRIM47, RAVER2, MTCP1, MNAT1, ENPP4, PNRC1, SNHG7, TWIST1, CARS1, OXCT2P1, DCAF11, ADCK5, ENSG00000111850, BAK1, FAM222B, RNF144B, NR4A1, MIR3196,
OTUD6B-AS1, FNIP1, SCGB2A1, NFKBIZ, PSMG2, CYP4Z2P, LIMCH1, ZBTB47, ABR, PRICKLE2, RAB3GAP2, ARHGAP22, CDK5RAP2, KRT7, AC125494.1, ENSG00000276141, AHSA2P, RAPGEF6, MBD2, MICOS10, TMEM234, PKP1, ZNF589, RNPEP, AHSA1,
PFKFB4, TSPAN10, CYP2E1, USP43, ABHD14A, WDR26, PBK, ENSG00000163602, SUPT20H, TOP1MT, MYO18A, INPP5E, ARHGAP24, PIAS1, ENSG00000268889, MED26, DNAH6, VPS33A, ENSG00000234928, ENSG00000215154, FAM110C, RBM28, JUN, TENT2, DOCK5,
HRH2, SMG8, RGMA, AP003392.4, LINC02958, FBXO34, AL353732.1, PMEPA1, UBE2L6, ENSG00000279777, ERMARD, ZBTB40, CRLS1, FBF1, CEP57, ENSG00000235685, AL662791.1, DNA2, NOMO2, CYB5R2, TRMT1L, ENSG00000166272, PPL, H2BC6, PROSER1,
KIF2C, ZNF324, DAGLB, NCBP1, PWWP3A, SNRPD3, DENND2D, ATG7, OSBPL3, KLC3, ENSG00000259434, USP6NL, CCDC43, CTBS, ALAS1, DIXDC1, PPM1K, TVP23B, NDRG4, CRK, TBCA, EIPR1, LINC01227, DNAJC16, PLXDC1,
TEF, PPP6R3, BCL10, DTWD1, ACTL8, CBLC, FASN, MRPL20-AS1, ZNF606-AS1, KMT5A, QTRT2, RPL27A, COMMD2, MPRIP, PACSIN2, H4C4, CCNT2, KIAA1191P2, GAK, CATIP-AS1, SFPQ, KICS2, APPL2, RHOD, ENSG00000279412,
GNPDA1, AC103591.3, ACVR1B, R3HDM2-DT, RRAGD, CBLL1-AS1, SMIM7, TEX9, TMEM87B, TUBGCP2, LSS, SLC35F3, ARK2C, AC008686.1, FAM149A, RN7SL736P, SLBP, ARRDC1, RN7SL828P, FN3KRP, TENM2, IL21R, LARS2, RRP9, AC013394.1,
FANCB, SPIRE2, POLR2B, TSNARE1, TSPAN12, SHF, SLC6A20, DMXL1, SSX2IP, BX470209.2, ENSG00000227038, RAB34, BCL9, AC008608.2, RN7SL30P, PDZD7, TBC1D5, SLC38A10, COMT, TANC1, SLC38A1, ENSG00000273046, LINC02324, GPSM2, EMX1,
TWSG1, RNU1-123P, GPBAR1, PDIA4, PTPRA, WDR35, CBX5, ERCC6, AC022182.1, EXPH5, DCDC2, HYI, LOC105371062, SLCO3A1, ENSG00000260828, NDUFB5, ENSG00000274605, ANKRA2, ENSG00000255965, KCTD19, LYPD4, RN7SL2, HCFC2, PIK3AP1, HDAC5,
ENSG00000246250, COL5A1, ARMC7, CTSD, DHRS12, KIFC2, ST3GAL2, ENSG00000206417, PAXBP1-AS1, AL136309.4, GTSE1-DT, LINC01629, MIR99AHG, MAPK11, ZFP36L2, TRAPPC2B, PRR5L, RPL34, RAD23B, CNPY4, TSNAX-DT, TVP23C, ENSG00000224896, NR2C1, RASA3,
HIBCH, AL158835.2, EID1, AARS1, SLC25A45, USP20, POLG2, CHN2, SEC14L5, ZNF789, RPRD2, LOC100505942, RNF169, WDR43, MTAP, BICD2, SELENOM, ENSG00000231294, NID2, BAG3, PES1, LINC02716, GOLGA5, GPD1L, PDLIM2,
YWHAE, CLDN12, PRKAG1, MIR7-3HG, BRD9P1, ENSG00000213888, SPPL2B, AC092143.2, LIN54, FAM86FP, A2M-AS1, MRPS30, AC078846.1, STAT4-AS1, ATP9A, C1orf35, DDX46, SLC38A12, MRPL36, FREM2, PEX6, SETDB2, TEX47, KLK4, ENSG00000228274,
SAP30, LURAP1, CEP295, JPT2, SBDSP1, SULF1, ENSG00000252211, NR1D2, PARG, POLK, UBE2Q2P1, IRAG1-AS1, EVPLL, CDCA7L, TNC, AGO1, AC134312.6, ENSG00000254670, ENSG00000279140, RBM17, CNEP1R1, GLG1, FABP5P3, BNIP2, CENPS-CORT,
TOMM7, ENSG00000171714, CNN2, MIR4281, DKC1, TMEM59L, DAP-DT, PTGER3, REPS1, NAIF1, ENSG00000272645, PSAPL1, ENSG00000274730, IPPK, ETNK2, PRMT5-DT, PPP3CA, ENSG00000253549, OSBPL5, LINC03146, ELAC1, PTCH1, ENSG00000240790, H2AC7, P2RX5,
IRF3, ENSG00000279069, PTTG1IP, PLEKHM1P1, LONP2, AP007216.1, TMEM80, MORN5, KLRK1, NDUFB4, FAM227B, DSN1, ZKSCAN2-DT, LAMB3, RPL14, HNRNPU, TPCN2, ENSG00000273654, SDF2, ZC2HC1C, LOC124904048, S100A6, RBM27-POU4F3, ENSG00000236603, RCC1L,
ALG6, AL356859.1, MAHAC, BATF3, ENSG00000253653, ENSG00000224358, CELF1, NPHS1, RUSC1, FTSJ1, PLSCR3, PLOD2, SLC4A8-AS1, POLR2I, RPP14, GOLGA7B, VASP, ENSG00000267278, ENSG00000241607, AMOT, ENSG00000259066, RUFY3, CDC42, ENSG00000249085, TMEM95,
ENSG00000266013, CXCL8, RPF2, MINK1, AGO4, ENSG00000266527, PLPP3, VWA3A, IMPA2, AL357054.3, CHRNA7, TMEM40, TEX10, SLC6A3, LOC107985020, POLQ, SPRING1, LOC124902629, LOC101926907, ENSG00000270705, DNAI4, B4GALT6, ST14, DPY19L3-DT, RRP12,
ANXA4, NT5DC1, RNF2, LINC01547, CCDC51, CIMAP3, DLG5, SLC16A10, DPAGT1, AKAP12, RASSF4, SLC29A3, LOC101928450, ALDH3B2, ENSG00000235901, EFNB1, TPST2, TMEM107, AC010907.2, TRIM6, NUDT2, COX6B1, FAM47E-STBD1, WASHC4, PDE9A-AS1,
TSACC, RNU6-1055P, RNU6-813P, FERMT1, CALCR, CUL3, ADGRE2, MIMS1, RNASEH1, SH2B1, AC092590.1, INTS11, FAM120B, C8orf34-AS1, WDR5B-DT, IGSF8, CDRT15P3, HSD17B14, TRMT44, ENSG00000272523, MIR449C, COXFA4L3, ENSG00000230955, MIS18BP1, AC106795.3,
ZNF76, SFMBT1, ERCC6L, CLUL1, MAPK12, MAX, GCA, F8, LINC01140, ANXA2, AC051619.8, NAV2-AS3, ANO1, PRPF38A, ZDHHC18, LINC00957, WDR19, ZNF148, CELF2, AC015802.4, ZNF623, ENSG00000255073, ANO9, POFUT1, COPS6,
ENSG00000260352, RBL1, PDYN, CSNK1G2, STXBP1, TMEM72-AS1, AC112219.2, NUDT17, AC004908.2, MIR22HG, STAM, AGAP2, LAMA3, ENSG00000281348, VRK3, ENSG00000236318, ENSG00000139323, SLC67A2, PLXNB3, TCP11L2, SH2D6, FNTB, TBC1D14, ENSG00000236555, DPH6,
CBX2, CMPK1, AZGP1P1, FJX1, NFKBIA, DMTN, XKR9, BRWD3, KDELR2, ENSG00000253919, JMJD1C, AL132642.1, PIK3R1, SF3A3, AC027307.1, WASF2, SRSF7, TENT5C, LPAR6, GATB, BTF3, ADAM22, NUP62, MMACHC, MIR27A,
ZNF611, ATG12, ENSG00000254333, LINC02593, GALNT10, TRGV9, ABI1, GABRA5, DDX11, MON2, ENSG00000224490, RNU6-7, COG3, GATC, AC010336.1, RBBP7, RSPH14, CCDC117, MBTPS2, PHLPP1, LARP4B, ATP5MGP3, VIRMA-DT, COX20, MAST4,
TACO1, RPL13P5, EIF2B2, STAP2, METTL5, AL451069.2, BPHL, TMEM120B, AL590666.3, EPB41L4A, SDE2, LCT-AS1, GNRHR2, FAM219A, MBIP, STUB1-DT, ENSG00000244198, ABT1, ZNF587, TMEM198B, BLVRA, PABIR2, HPS3, EPS8, SRSF6,
DNAJC12, OBI1, ZMIZ1, INTS9, ACCS, ENSG00000255267, PDCL, PTPN2, RAD21L1, LOC124902940, STK38, CDC37L1-DT, LOC101929270, ENSG00000233008, CIAO1, DNPEP-AS1, PPP1R2, BLTP3B-DT, LURAP1L, ENSG00000273677, FAM161A, KLHDC10, P3H3, ELN, TACC2
